purine ribonucleoside metabolic process
Homo sapiens, Harmonizome dataset GO Biological Process Annotations 2025

The chemical reactions and pathways involving any ribonucleoside, a nucleoside in which purine base is linked to a ribose (beta-D-ribofuranose) molecule. (Gene Ontology, GO_0046128)

Link: http://amigo.geneontology.org/amigo/term/GO:0046128
Set type: biological process
Association: gene-biological process associations from curated gene annotations
Measurement: association by literature curation

Genes (7):
- ENPP4 (ectonucleotide pyrophosphatase/phosphodiesterase 4)
- GNMT (glycine N-methyltransferase)
- NT5C1A (5'-nucleotidase, cytosolic IA)
- NT5C2 (5'-nucleotidase, cytosolic II)
- NT5C1B-RDH14 (NT5C1B-RDH14 readthrough)
- ADA (adenosine deaminase)
- ACP3 (acid phosphatase 3)
